# FleN-2 iModulon

Organism: Pseudomonas aeruginosa PAO1
Source: iModulonDB, dataset precise411
Method: independent component analysis of an RNA expression compendium
Expression variance explained: 0.30%

Member genes:
- fliF (PA1101): flagellar MS-ring protein [Cell motility]
- fliG (PA1102): flagellar motor switch protein FliG [Cell motility]
- flgB (PA1077): flagellar basal-body rod protein FlgB [Cell motility]
- flgC (PA1078): flagellar basal body rod protein FlgC [Cell motility]
- flgD (PA1079): flagellar basal body rod modification protein [Cell motility]
- flgE (PA1080): flagellar hook protein FlgE [Cell motility]
- flgF (PA1081): flagellar basal body rod protein FlgF [Cell motility]
- flgG (PA1082): flagellar basal body rod protein FlgG [Cell motility]
- flgH (PA1083): flagellar basal body L-ring protein [Cell motility]
- flgI (PA1084): flagellar basal body P-ring protein [Cell motility]
- flgJ (PA1085): peptidoglycan hydrolase FlgJ [Cell motility]
- flgK (PA1086): flagellar hook-associated protein FlgK [Cell motility]
- flgL (PA1087): flagellar hook-associated protein FlgL [Cell motility]
- PA1088: hypothetical protein [Secondary metabolites biosynthesis, transport, and catabolism]
- PA1089: hypothetical protein [Amino acid transport and metabolism]
- PA1090: hypothetical protein [Cell wall/membrane/envelope biogenesis]
- fleS (PA1098): two-component sensor [Signal transduction mechanisms]
- fleR (PA1099): two-component response regulator [Signal transduction mechanisms]
- fliE (PA1100): flagellar hook-basal body complex protein FliE [Cell motility]
- PA1103: flagellar assembly protein FliH [Cell motility]
- fliI (PA1104): flagellum-specific ATP synthase [Cell motility]
- fliJ (PA1105): flagellar biosynthesis chaperone [Cell motility]
- PA1441: hypothetical protein [Cell motility]
- fliN (PA1444): flagellar motor switch protein FliN [Cell motility]
- fliQ (PA1447): flagellar biosynthesis protein FliQ [Cell motility]
- flhA (PA1452): flagellar biosynthesis protein FlhA [Cell motility]
- flhF (PA1453): flagellar biosynthesis regulator FlhF [Cell motility]
- PA1967: hypothetical protein
- PA2954: hypothetical protein [Function unknown]
- PA3350: flagellar basal body P-ring biosynthesis protein FlgA [Cell motility]

Regulator: FleN
Function: Bacterial chemotaxis
Category: Structural Components
Overlap with the known regulon: precision 43%, recall 81%
